Set: PMC10814280__F1
Species: Homo sapiens
Database: Harmonizome dataset PFOCR Pathway Figure Associations 2024
Description: RABV-induced incomplete autophagy (Pathway Figure Optical Character Recognition, )
Study: PMC10814280
Link: https://pfocr.wikipathways.org/figures/PMC10814280__F1.html
Set type: pathway
Association: protein-pathway associations extracted from figures in published literature
Measurement: association by literature curation

Genes (7):
- ATG12 (autophagy related 12)
- ATG3 (autophagy related 3)
- ATG4B (autophagy related 4B cysteine peptidase)
- ATG7 (autophagy related 7)
- CASP2 (caspase 2)
- IFITM3 (interferon induced transmembrane protein 3)
- ULK1 (unc-51 like autophagy activating kinase 1)
